Organism: Homo sapiens
Source: Harmonizome dataset WikiPathways Pathways 2024
Set type: pathway
Association: protein-pathway associations from curated pathways
Measurement: association by literature curation

Genes (338):
MET, GNGT1, EGF, THBS4, DDIT4, IFNA10, BCL2L1, COL4A5, PIK3R2, COL1A2, FGF2, ITGB6, PPP2R2D, TP53, IFNA4, EIF4E2, RPS6KB1, NTRK2, FGF8, AKT1, SOS2, HRAS, VEGFD, HSP90AB1, CSF3,
CSF3R, NRAS, ITGA6, IL6R, GHR, MLST8, INS, COL4A4, PPP2CB, EFNA3, RPS6, PKN3, PIK3R6, FGFR1, TSC1, BCL2, PDGFD, IFNAR1, NGFR, THBS1, EFNA1, ATF2, SYK, PDPK1, COL2A1,
PRKAA1, THEM4, FGF7, IFNA13, GH2, FGF3, PTK2, LAMA4, VEGFB, FLT3, NTF4, EPOR, GNG7, ITGA7, PPP2R2B, IL2RG, TNR, IFNA6, TSC2, GYS2, EFNA4, IL2, GNG4, EFNA2, ITGA10,
PIK3AP1, CDK2, FGFR3, IFNA16, FGF4, RPS6KB2, TLR4, FLT1, NTRK1, TGFA, PDGFRB, PDGFA, ITGA4, CCNE1, CASP9, CCNE2, TNXB, IGF2, BRCA1, PPP2R2A, ITGB5, PTEN, PHLPP2, THBS2, LAMC2,
PPP2R5E, LAMA3, PGF, IL7R, IGF1, CD19, GNG12, CDK4, EIF4B, STK11, CSF1, MAP2K2, RHEB, ITGA9, FGF19, EIF4EBP1, IL4, FGF22, CREB3L4, LAMC1, PIK3R5, ITGA2, KRAS, GNG5, CREB5,
SGK2, ITGA3, ANGPT1, CDKN1B, ITGA11, KIT, G6PC2, FGF1, LPAR1, KITLG, ITGA5, GNG2, GNG3, EFNA5, PHLPP1, AKT2, CDKN1A, IFNA7, CREB1, GH1, IGF1R, SGK3, FLT3LG, PKN2, RBL2,
PPP2R1B, RELA, VWF, RELN, NGF, IL6, IFNA2, LAMC3, THBS3, ITGB7, PCK1, HSP90AA1, GSK3B, PRKCA, FGF9, LPAR4, FASLG, PCK2, FN1, ITGB1, IFNA21, CSF1R, GNG8, CHRM2, OSMR,
PIK3R3, AKT3, GNB4, FGF6, IL2RB, FGF14, JAK2, ITGB3, COL4A3, ITGA1, LPAR5, ITGB4, COL6A6, GYS1, CDC37, COL9A2, TNC, COL9A3, SGK1, MYB, FGF18, FLT4, MAP2K1, FGF23, PPP2R5B,
GNB1, PPP2R1A, LPAR2, VEGFC, CCND2, PRLR, JAK3, GNB5, ATF6B, MCL1, COL6A3, PIK3CD, PPP2R3A, PDGFB, LAMA2, NTF3, MYC, COL4A6, IFNA17, FGF5, EIF4E, RAC1, PRKAA2, CHAD, COL1A1,
MDM2, ITGAV, PPP2CA, IFNA14, COMP, CREB3L1, BAD, PIK3R1, CDK6, EPO, TCL1A, IFNA1, ANGPT2, INSR, FGF21, LAMA1, COL6A2, TNN, GNG10, EIF4E1B, FGFR4, PRL, PDGFC, GNG11, LAMA5,
IL7, COL6A1, CREB3, IKBKG, HSP90B1, ITGA8, CSH1, LAMB2, VEGFA, ITGA2B, PKN1, IKBKB, IBSP, ATF4, GNG13, FGF13, LPAR3, ITGB8, FGF17, F2R, PDGFRA, TCL1B, ANGPT4, OSM, GNB3,
PIK3CA, IFNA8, G6PC1, CREB3L2, BDNF, LAMB1, SPP1, PPP2R3C, MAPK1, FGFR2, MTOR, FGF12, CCND3, GNB2, CHRM1, PPP2R5A, LAMB4, TLR2, COL4A1, NOS3, PIK3CB, RAF1, CREB3L3, IRS1, PPP2R5C,
EGFR, TEK, NFKB1, IL3RA, BCL2L11, PPP2R2C, HGF, IL4R, JAK1, LPAR6, PPP2R3B, KDR, IFNB1, IL2RA, CHUK, GRB2, FGF10, CCND1, LAMB3, CSH2, FGF11, IFNA5, MAPK3, PPP2R5D, IFNAR2,
GNGT2, FGF20, FOXO3, COL9A1, COL4A2, RPTOR, VTN, G6PC3, EPHA2, SOS1, IL3, PIK3CG, COL6A5

Set: PI3K Akt signaling
Link: https://www.wikipathways.org/pathways/WP4172.html
